Organism: Mus musculus
Source: Alliance of Genome Resources disease annotations
Evidence codes: IEA electronic annotation

Associated genes (18):
- Lox (lysyl oxidase): implicated via orthology, IEA based on Lox (Rno)
- Itgb2 (integrin beta 2): implicated via orthology, IEA based on ITGB2 (Hsa)
- Bche (butyrylcholinesterase): implicated via orthology, IEA based on BCHE (Hsa)
- Mmp7 (matrix metallopeptidase 7): marker via orthology, IEA based on Mmp7 (Rno)
- Ucp3 (uncoupling protein 3 (mitochondrial, proton carrier)): implicated via orthology, IEA based on UCP3 (Hsa)
- Mbl2 (mannose-binding lectin (protein C) 2): implicated via orthology, IEA based on MBL2 (Hsa)
- Itgb2l (integrin beta 2-like): implicated via orthology, IEA based on ITGB2 (Hsa)
- Spp1 (secreted phosphoprotein 1): implicated via orthology, IEA based on SPP1 (Hsa)
- Cdh13 (cadherin 13): marker via orthology, IEA based on Cdh13 (Rno)
- Cxcl10 (C-X-C motif chemokine ligand 10): marker via orthology, IEA based on CXCL10 (Hsa)
- Mapk1 (mitogen-activated protein kinase 1): implicated via orthology, IEA based on Mapk1 (Rno)
- Myc (Myc proto-oncogene, bHLH transcription factor): implicated via orthology, IEA based on Myc (Rno)
- Npy5r (neuropeptide Y receptor Y5): marker via orthology, IEA based on Npy5r (Rno)
- Hmox1 (heme oxygenase 1): implicated via orthology, IEA based on HMOX1 (Hsa)
- Trp53 (transformation related protein 53): implicated via orthology, IEA based on TP53 (Hsa)
- Oaz1 (ornithine decarboxylase antizyme 1): implicated via orthology, IEA based on OAZ1 (Hsa)
- Cxcr3 (C-X-C motif chemokine receptor 3): marker via orthology, IEA based on CXCR3 (Hsa)
- Tnf (tumor necrosis factor): implicated via orthology, IEA based on TNF (Hsa)

Disease: coronary restenosis
Recurrent narrowing or constriction of a coronary artery following surgical procedures performed to alleviate a prior obstruction.
Identifier: DOID:4247
Synonyms: coronary restenoses
Parent terms: is a coronary stenosis
